# disease of mental health (part 2 of 2)

Organism: Homo sapiens
Source: Harmonizome dataset GWASdb SNP-Disease Associations
Set type: disease
Association: gene-disease associations by manual GWAS curation
Measurement: genetic association by data aggregation from genome-wide association and other genetic association studies

A disease that involves a psychological or behavioral pattern generally associated with subjective distress or disability that occurs in an individual, and which are not a part of normal development or culture. (Human Disease Ontology, DOID_150)

Genes, continued:
SLA, ZFHX4, DMRT2, FCRLA, LOC343052, MUC7, DVL3, CYP2A6, BMAL1, DENND4B, UCHL5, ENTREP1, ZNF320, NT5DC3, LINC03122, CELA2A, KIF5B, FAM167A-AS1, C1QL2, HLA-DOB, ABCB4, MDK, ACSL6, STUM, DIAPH3,
RALBP1, HTATIP2, FMO6P, KIRREL1, LINC00240, MARCHF5, SNX6, OLFM3, FBXO11, F13B, POLN, ERCC4, MFHAS1, PARP15, ZNF93, RNF44, ATXN7L2, ATXN2L, TVP23C, FAM131C, NCAPD3, CLVS1, MAGI3, RPN2, TRIM31,
CNNM3, ATP6AP1L, AHI1, SCAMP5, SLC7A10, KCNJ11, PIWIL1, FGD2, MOGAT1, ANKEF1, NME8, EFTUD2, ZNF831, GARRE1, NOAZFP, HIP1, SLTM, MGST3, CCDC167, ESF1, SPINDOC, ZNF805, CCDC69, LY86, RIT1,
RNPEPL1, NKX2-1, PTPRE, PPM1K, IFT172, AKAP5, TTC1, ARAP1, PTPN21, BPTF, FUNDC2, PXYLP1, ZNF544, STK11, REEP5, KCTD2, CRYGC, RIPOR2, NME9, TRPS1, GTF2E2, NMRAL2P, AKR1C4, CRLF1, ETV5,
NAV1, LY6G6D, MTMR9LP, MOCOS, RASGEF1C, KHDRBS3, TNS3, USP35, C14orf39, ZNF197, RNF157, ALCAM, ARHGAP19-SLIT1, SPACA6, RELB, CORT, SH2B3, RAD52, PTBP2, UTS2B, KCNS1, LOC100506974, NAPRT, KCTD8, EFR3A,
LOC400794, ALDH4A1, ARID3A, MAL2, TIPE3, SCAND3, EXOC6, VRK2, CLOCK, TARS2, ZFAND2A, CYP2B7P, LMO7, MMRN1, TEX9, DDX50, PROM1, CHST12, GTF3C4, XPO6, MTURN, APOLTP, CCDC28B, FANCL, C3orf70,
COL6A5, AASS, WSB2, METTL5, THUMPD2, WASF1, KPNA4, IFT38, LOXL3, TNFSF14, C4orf50, LOC100507002, SREBF2, PRKAG1, FAN1, TPRXL, SH3BP5, SCGB1D4, ZACN, CEACAM6, MYL12A, SRGAP1, GEMIN7, RDH12, WIPF1,
SVOPL, DDN, VCAN, LRP1, PITPNB, OSBPL8, PHF2P1, LOC100133207, ALDH5A1, CREB1, PRORP, MTRF1L, CCR9, PTK2, SRP68, TMEM252, MAP3K15, CSK, MMP20, GPAT3, STAP1, PPP1R11, ZNF138, RNFT2, LYVE1,
FCGRT, LSM14A, TMPRSS3, MS4A2, BMP1, ACP3, KCNA2, MLF2, CERK, SLC6A17, ANPEP, OTUB1, OTOP3, ZNF518A, USP48, FRS2, KCNN2, SEC23IP, UGT2A1, CFH, CATSPERE, SKI, GID8, TTN, FMNL3,
PTPRR, TUT4, LNX2, ANXA11, GLI1, CD163L1, TIMD4, PBX2, EVPL, DDX21, ZNF75A, LRRC8B, GOPC, SAV1, PNPLA7, KIF1B, COX8A, CYP4Z2P, DCP1B, GABPB1, INIP, CYP4F11, SLC25A45, NPY5R, LDAF1,
MRPS18C, CA12, DHCR7, LOC150935, LINC00687, PDCL2, IQCC, TNNT2, MFN2, POLDIP3, CENPO, SFMBT2, CEP83, ERICH3, IST1, ELP3, C6orf89, SPATS2, ITGB6, SPRED2, BNIP2, PDE6H, SYN2, NIM1K, ATP6V1G2-DDX39B,
E2F5, ATP6V1G2, C8A, MS4A4A, EPG5, DDR2, YAE1, ZMYM2, SERPINB13, SLC5A11, NT5C3A, IL20RA, NPSR1, ITPRIP, TKT, EIF2D, TEX35, CERS3, ERP44, RADIL, WDR88, SLCO1A2, FBXO7, TOM1L1, NHLRC2,
TPD52L1, ACTN3, ALG5, HERPUD2, ING3, TIMP2, CARD18, CACTIN, RBPMS, IL1R1, MCOLN2, ARFGEF2, PRSS56, PRKAB1, ZNF608, MROH2B, ZMAT5, GALNS, TTI1, LRRC39, ASCC3, BRMS1L, ERCC6L2, NAA40, PELP1,
STPG4, TESC, GLDC, HDDC2, CLLU1, LAMC1, DENND2A, NOX3, PARP11, CHD2, SFI1, CASP6, PLEKHM1, CLDN12, C1GALT1, NUDT7, MAPT, RNF34, SCN2A, NADSYN1, ZNF652, TOR1AIP1, PCM1, ZNF185, TM4SF1,
ELOC, LOC100505920, HMCN2, ACBD6, CPS1, BICRAL, TRMT6, CLSPN, CP, TAS1R2, PPFIA4, KEL, VAPB, ADAMTS3, AEN, IL12B, GFRA2, ENTPD5, SHISAL2A, SPG11, TMCO5B, CREBBP, LCE3E, CDR2L, CCNH,
GMFG, SLC30A9, SERPINB4, ERO1B, KIFBP, CFAP57, POLR2E, SLC2A14, CACNA1I, PAQR8, WDR4, LGALSL, CDC40, RIPK4, SUFU, CASQ1, JAK3, TFAP2E, CEP350, SELENBP1, MGAT4C, ZNF343, DRAM2, LINC01621, ZCCHC7,
TMEM186, BCL2A1, GPX6, C1QTNF3-AMACR, STOM, ZC3H18, PAK1, KRT1, HTR2A, TMPRSS4, GATB, XPO1, PRKCQ, WWC2, NEFM, FANK1, LOC100132330, CYP4B1, EFCAB14, PPP1R14C, KMO, PPY, SLC20A2, MYBPC1, GPN1,
SNX13, GCNT1, KLHDC10, JAGN1, SH2B2, ALOX15B, TMCC2, LOC283194, NRP1, IMPG1, ZNF333, ELOVL5, RASAL2, EPS8L3, KCNT2, ENTPD7, KIAA0930, RBM23, AMMECR1, ENTPD1, WLS, TAF11, CABP7, HS3ST3A1, MYL1,
SLC25A14, ZNF256, IFT122, FER1L4, AP1G1, ARMH3, DGCR8, ACSF2, ZKSCAN1, MICU2, MAP2K3, QPRT, IFNL1, CMYA5, XKR3, MAPK4, ATP2C1, MRO, CASP8, CREB3L1, NAV3, PLCB4, KANSL1, ART3, PDK4,
TNXB, E2F8, ANKLE2, LOC100505853, FAM222A, OTC, TOR1AIP2, ARMC3, SPATA8, MPZL2, IPO13, LRRC27, PABPC4L, CPO, RALGAPA1, CREG2, PLA2G4F, CAPN14, TRIM23, LRIT2, MTFR1, KIAA1191, OR51B2, CPA6, MED27,
MGAT5, ALDH1L1-AS2, SEMA5B, ANKRD35, CCDC88B, TEX38, ERN2, TANGO2, SAMD7, SCD, SACK1F, SCN3A, DUOX1, KANK2, LOC100507431, CHD3, TLN2, ABCB11, PDE4C, BPIFB1, AP4E1, FHOD1, SNW1, KRT19, AGR2,
CCDC62, TXNRD3, HKDC1, TIMP3, DNMT1, TBK1, POTEA, CENPF, DPEP3, DBF4B, RANBP3, DNAI3, PCNA, SKIL, TPK1, BIVM, TBC1D31, PLEKHD1, PCMTD2, MCCC1, ARHGAP27, RABEP1, PDCD11, SLC22A1, MACO1,
ICOS, CYB5R3, PRKACB, MIR31HG, SCEL, ANKRD26P3, OTUD7A, CTNND1, SLC39A9, TAS1R1, LTAP1, AOX1, GDNF, TAF5, SNX30, STAT6, PACS1, SLC37A3, PRP4K, UBAP2L, PLXNC1, FER, ACSL4, FXYD2, CYB561,
MCCD1, YAF2, RBBP5, MYH16, PUM2, CFAP299, TMEM268, ADNP2, ANOS1, GZMK, INSIG2, HNRNPLL, UNC80, RANBP1, ATP5MK, DPF3, PTER, WWP2, CBL, PRELID3B, EIF4B, GRID2IP, FCRL1, ZNF821, GRK6,
WDR76, TECRL, GPANK1, FRMD8, CDS2, TMX3, TTLL6, ZDHHC9, PTCHD1, COLQ, STK38L, LOC100288728, ARMC1, HEATR4, RBM5, C3, BANF2, CYP2E1, HDGFL3, SFRP2, SYTL4, MMD, ABHD16A, CDK5RAP2, HNRNPUL2-BSCL2,
CALHM2, FLVCR2, HLA-DPB1, TMEM14A, CFAP77, TRIM24, TM4SF18, TNFSF13B, TAS2R19, ARMC7, P2RX6, CDC20B, BIVM-ERCC5, MOG, DNM2, CWF19L1, MADD, MYH11, SCUBE1, ACVR2A, ACTR3B, TMEM131, SPATA7, NUP210, LRRC41,
HEPH, PIGT, TLX1NB, CFAP46, YIPF7, ZNF195, FEZF1, TRMT13, ZDHHC8, ZBTB21, ZNF366, LINC00229, DEFB122, RPS6KA5, OSBPL5, MARCHF8, KCNG4, COPA, UBA6, IGSF22, PPRC1, DCDC1, ZAR1, LY75-CD302, SMTNL2,
AKAP10, ATP8A1, NSMCE1, TCTN3, ZNF124, MRM3, VPS50, PGR, AADAT, BRINP3, BNIPL, ZNF691, ACTN2, GPRIN3, GANC, GALP, APOOL, TEX101, C18orf63, TSPAN32, METTL4, IDI1, SMG7, TDRP, ZAN,
SLC44A2, CBLC, SIGLEC6, MAGEL2, C6orf15, B3GLCT, PMF1, UGT2A3, HEPACAM, KIAA1958, LOC440981, NSD1, MS4A3, C1S, CAT, PMFBP1, CARD19, BCL2L14, IL2RA, PHF21B, POSTN, CABCOCO1, DNHD1, SLC47A2, ALDH18A1,
PSMB9, RGS3, TNRC6B, TAF1A, NAP1L1, HACD4, ZNF257, MAN1B1, ERGIC3, TNN, COMMD1, COX6C, CCNJL, COL5A3, RORB, CLDN10, LOC100129027, VEZT, KLF7, GUCY2GP, ZNFX1, SASS6, VTA1, COX20, CD8A,
MEP1B, ELMO2, PAPPA, GPR176, LARS1, CNMD, GFAP, M1AP, ADGRD2, LENG8, GUSBP11, ZNF408, PES1, RNASET2, EFL1, SPINK5, DTHD1, ASXL1, SNAPC3, ZNRD2, IQCN, SMAD3, KANSL2, CMTR1, NAT1,
BPIFB3, LOC100505592, FUT8, SFXN4, BORCS8, RNF144B, RRP1, ATP5PD, TMPRSS15, LMO3, KBTBD12, CWF19L2, GOT1, SSH2, CCNT1, TTC9C, ST8SIA6, CBLB, ZNF117, STC1, SSH1, LOC339298, TXNDC11, DPP9, SUPV3L1,
SUPT16H, MERTK, CD247, DOCK7, RBP2, C6, GABPB2, COPB2, LMF1, CASZ1, GUCY2D, PECR, PSMD14, SLC30A6, TAB2, RBP1, LEPR, EIF2S1, SLEAR, EFHC1, TIAL1, ARHGAP29, ASAP3, CD82, GRAMD1B,
DHX34, FAH, LIPA, DPH1, ROBO4, TPRG1, CACNA1B, KYAT3, LOC100505902, PHACTR1, ZNF395, NOM1, CHRNA9, CHI3L1, SIRT3, ASPH, PLIN3, RALGPS1, PAX8, ERMAP, HAS2, SHOC1, SERPINB6, CDO1, RUFY4,
CFAP92, TMEM168, ZDHHC3, RHBDD3, CCDC25, RABL6, RASEF, ZNF467, RELL1, SMIM21, XDH, CNTN2, RBM47, ADARB1, ALOXE3, HAR1B, MRAP2, KREMEN1, MZT1, CARMN, ATP4B, PCDHGA2, CCSAP, ISM1, SAXO1,
MYO7B, SCAMP4, CCDC73, TRAPPC3L, GPCPD1, PSTPIP2, NDP, PAH, PTP4A1, RCAN2, EIF2B5, PRKCI, AFG1L, TWF1, GATA2, SHCBP1, SSPOP, TCF7L2, MGST1, SCAF1, CDCP1, UHRF2, FOXF1, OR4K13, ATF7,
TRPV2, INPP5F, WASL, PHF14, SCRN3, LOC646736, TRPV5, KIF26A, RP9P, GRIN2C, NDUFV3, SAMD4B, NAE1, LOC100507065, CAPRIN1, TMEM74B, RPRD1B, LRRC18, SCN10A, SLC35E1, CRAT, ASB13, SLC26A7, TTYH2, NPC1L1,
JAZF1-AS1, MRTFB, WDR33, MICB, HIPK1, COL17A1, EXO5, GLOD4, PTGIS, B4GALT1, CYP4F12, P2RY2, INO80C, HSPA1B, CARTPT, TCEA3, BBS7, AMZ2, PDGFB, LONRF1, TTLL9, CD9, KCTD1, DEMA1, MIPEPP3,
ADCY1, SPRR1A, QTRT1, ZNF583, ZNF37A, CGGBP1, RASD2, SPMIP6, OR52E2, ZFYVE26, SNX18, ANO10, FRMPD1, GSAP, INPP5J, ALOX5, RPA3, FZD3, ATAD3A, CTR9, TFPI, ABR, MLN, CNTFR, SLC43A2,
LOC440704, MEIS1, BMAL2, RABGAP1L, GCKR, BUD23, PLEKHG5, PLGRKT, QKI, SATB2, XRCC5, DDX10, LOC100506082, IARS2, STK10, EEF1E1, SPEF2, WNK2, NYNRIN, CDC42EP4, PPTC7, TMEM121B, LOC100288866, ARHGDIB, B3GAT2,
SMARCD2, C16orf78, UPP1, LINC02914, AK4, CALHM5, C17orf67, SLC41A2, LHPP, AGO2, THBS4, KY, SCN11A, ENTPD6, MAOB, UVRAG, LOC401320, NRG2, IFI27L2, SEPTIN10, FGF13, DENND10, ARHGAP21, MYBPHL, PIP4K2B,
EIF3A, CD33, CIMIP1, EXOC7, UFSP2, PADI2, XRCC4, FFAR4, RNF11, MYOCD, PTPRS, OR8A1, CETP, PP2D1, GABRR1, SHOX2, NR1I2, DSTYK, CXCR1, HPN, STC2, LOC100506457, KCNK13, DUSP14, ERCC6,
ZNF622, C6orf62, OSBPL11, PRSS48, FAM163A, KDM4B, ASPA, ICMT, GRIA2, TMEM273, TNFRSF10D, PPP6R1, CD163, SNX19, C11orf91, TENM1, TRPC3, AUH, CUTC, BPIFB4, PADI3, ERC1, PPIE, SERPINA7, ACAD10,
ATP12A, LRTM3, ANKS6, SLC39A10, CORO1C, LOC100507291, FOXR1, PINK1, LOC100505938, ZFAND6, PURG, PLA2G7, TCN2, SIRPB1, GSDMC, SPATA31H1, SLFN13, ZCCHC24, LINC01121, WASF3, LOC100506985, TSPAN13, PPEF2, KCTD18, UBQLN1,
NMNAT1, CTNNAL1, ADGRG5, SPATA17, ATOSA, HLX, ZC3H12D, TRPA1, MET, AKAP3, ARHGEF16, PPP4R1L, MMEL1, PRSS16, MND1, RHO, C2orf76, TNFRSF8, ASCC2, NHSL1, LOC100128905, TP53BP1, SYNJ2, NT5C1A, NIPA2,
ST3GAL6, LILRP2, TMEM150C, LOC284837, TNC, HDC, PCNT, GFOD1, LOC100505841, CMC1, NADK2, ZNF667, MDM4, MYH9, SLC5A1, GNB1L, RAB22A, ANKRD12, AP2A1, VPS13D, IFT56, EVC, OR52B6, THAP8, CIDECP1,
NEIL3, LRRC63, CHEK1, FAM53C, H1-8, EFCC1, GJA1, VMA12, GTPBP10, C5orf24, PRR5-ARHGAP8, ZFAND3, THUMPD3, ETFA, PMM2, RRAGD, ADORA3, PDGFD, PASK, HCRTR1, PER2, TPM3, ZNF282, PTRH2, EMB,
ITGAM, APCDD1L, NBEAL1, PCK1, PIK3R1, COL11A2, ITGA2, DLGAP3, ADCY5, SLC7A1, C19orf18, LINC01551, RIBC2, USP6NL, ZNF750, ANKRD53, ZNF85, DRD1, LOC100506688, NIPAL3, RARS1, SLCO2A1, MPV17L2, FBXO33, MBOAT7,
DFFB, OR9Q1, ARHGAP45, LINC00619, WDR70, SUN1, JPH4, DLG3, TRPM6, TFDP2, KCNH7, KCNH8, LOC100505474, RDH16, R3HDM1, ABRACL, SAXO2, TOMM20, CNDP2, RHEB, MAP2K4, GAP43, AGAP11, CPSF2, KCNE1,
BUB1B, ARHGEF15, MIR155HG, PGAP2, NUDT2, SLC15A3, DSG2, NF2, LOC729950, PLEKHG4B, CRYZ, NEO1, RTCA, WDR35, MTMR3, S1PR1, TFEC, MIP, PPP1CC, LRRC72, SYT16, AP1G2, TMEM106C, STAT1, ARRB2,
SLC71A1, PINX1, HS3ST2, PMEL, ABCC8, TRIM8, SS18L1, MYLK4, DHX33, SHISAL2B, TMTC2, DVL2, POLR1B, PTPRC, INO80D, UBXN11, SESN3, ATG3, ETV3L, ARL6IP5, DIRC1, HAUS4, QPCTL, PILRA, RBSN,
CALHM4, AFM, MBNL1, DNAI1, AGTPBP1, PRMT8, ADAMTS1, PHF1, EPYC, ZFP64, LOC158435, NDFIP1, SCG5, CFTR, KCNK16, GNB4, PDRG1, NUCB2, TMEM163, DERL2, VPS8, PPP1R21, TEAD4, FLJ21408, SREK1IP1,
EIF4G2, LOC100132735, GOT2, TUBB, CPLX4, ZCCHC4, SOX6, LOC388210, MSH3, SPMAP2, UBE2R2, ADTRP, TPRG1L, DSC1, CCDC33, LRRC8C, PART1, IVD, RPS9, BECN1, IL21R, MANF, RNF31, MRC2, DCAF1,
BMS1, TUSC3, LOC100506532, SLC35A3, CCND2, ATAD2, BIN3, DOLPP1, CTU2, MTMR12, SYT8, AMIGO2, BAG3, GINS4, KCNK10, POP1, CHFR, CCNF, SOHLH2, HS3ST5, IL17B, BFSP1, UBASH3B, LOC100505797, ACR,
TEX26, TMEM244, METTL15, HPS1, CPA1, VWA5B1, SNHG32, BRCC3, GBP4, EVA1A, LHCGR, KRR1, MAPK15, OTULIN, FDX1, RLIG1, ANKH, HDAC5, UBE2H, CPNE5, SIPA1L1, FAHD1, PLCG1, A4GALT, SLC9A8,
NLRP8, CPA5, EMP3, EXTL2, FAM171B, MAST3, RWDD1, SNHG29, MINDY3, KIFC1, SYNE3, TTC8, DAB2IP, RSPO4, SLC6A5, RNF7, ZNF749, PPP1R16B, CPEB2, C20orf173, DNAH12, CPM, LINC00470, PIEZO1, STAM2,
MCM3AP, LOC440040, LRCH1, RSAD2, KLHL28, EXD2, HGSNAT, LINC01559, FAM120A2P, SYDE2, IL1R2, WFDC1, DBI, DENND2B, TRIM33, AGMO, TRIM14, CHST4, LAMB4, CPN1, DCAF12, ABCA17P, C1orf159, FPR3, SLC25A46,
PIK3C3, KCNAB2, SKIC2, BACE2, LRRD1, APOBEC4, LOC646730, RNF152, KIAA0753, KCNT1, GSTA3, SCN2B, ARFGAP2, PDE1B, THY1, AFG2A, PDK1, KSR1, ELAC2, KCNK18, LOC100506272, PSMB8, ZSCAN12, KLHL41, GABRA3,
IMMT, PSME4, URB2, CACNB1, RBM18, FANCD2, YES1, DPH5, FCER2, ZSCAN2, CIART, GNPTAB, DENND6A, TACC3, SLBP, HNRNPM, ZNF208, MIS12, SPATA6, PCDH7, IZUMO1, PDE2A, RNF111, EIF3D, TGFBRAP1,
CD40LG, PIK3CA, FANCC, CAPZA1, EBF2, SARDH, AKAIN1, SLC17A2, EIPR1, BBS5, RYK, SMYD5, FNTA, MIR9-2HG, TTC7B, ITGA4, GSTA4, FAM216B, FPGT-TNNI3K, PLA2G2E, LMBR1, ERI3, FUT2, FOXRED2, FZD6,
CFAP96, MEX3A, ATP2B1, LOC100505504, CRTAP, C10orf88, ADAM17, PAXIP1, EXD3, SLC25A31, CSF1R, SUZ12P1, CKMT2, UBAC2, FCRL2, HACE1, RNASEH2B, ZNF599, GRIN3A, IL1A, MROH7, MUC13, RASGRP1, SPANXN3, TTLL12,
MR1, RFX4, SRRM4, GULP1, SLC38A12, UBE2D4, FBXO30, HS3ST1, DTWD2, TM9SF2, SIPA1L3, WDR72, PRR15L, GLRX, PRH1-PRR4, ALDH1A2, TPH2, EZH1, RBM33, EPHB6, IKZF2, SLC39A12, BCAT1, SHH, SMURF1,
LOC284009, MOGAT2, PNKD, TNFAIP1, NDUFC2-KCTD14, VRK1, CCT3, ZBTB49, HORMAD1, TM4SF4, DOP1A, ROCK1P1, PIGF, SLC22A12, SPSB1, SLC25A17, BIK, CRLF3, SCN4A, HNRNPKP3, VDAC1, SLC1A3, AVPR1B, YPEL5, YPEL1,
ALDOA, TMEM129, UNC13B, PPARGC1B, CCDC136, ALB, MBD4, PRPSAP1, CHRM5, BOD1L1, CDCA7L, TMEM9, IPMK, WDR25, SYT14, SNRPN, KRIT1, USP12, NDUFA11, CHPT1, TMEM43, MGLL, CDADC1, TMED7, DOC2A,
ATP6V1C1, MANBA, UNQ6494, ZDHHC7, AACS, ACAN, ITPA, IRAK1, FMOD, RAMP1, ACTL8, GGA2, SLAMF1, CD101, METTL16, ACADL, INKA2, LYPLAL1, LINC00323, GMEB2, HID1, PIGG, PRSS46P, CCDC7, TMEM45A,
LINC01554, LRRC38, ITGB3BP, STX7, CEP295, FAM120B, AMMECR1L, TACC2, ZC3HC1, NPFFR1, SAMD12-AS1, NELFE, COX16, NRF1, ZBED5, ZNF563, ZNF440, SPMIP2, PIGB, LOC100288336, MSANTD1, OR8D1, TPCN1, SEC24D, LOC100506289,
DLST, NR2C2, ARHGAP30, LOC100129620, TMOD4, CAB39, SCAI, POM121C, DRD3, GABPA, ANKIB1, CAPZB, LOC100505478, LRTM2, ASNS, LINC01618, ZRANB2-DT, PLD2, MFN1, BZW1, POMK, HOOK1, TYW2, ESR2, DIP2A,
DTX2P1-UPK3BP1-PMS2P11, MMAB, DAPK2, CCNE1, PHLDB3, FRK, TTC9, NXPH2, SF3B3, SEPTIN4, IQCE, SDR42E1, DYM, PSG9, RPL3L, DENND5A, EHD4, HOXA3, LSM10, CARD6, P3H2, TUFT1, ABCA8, SCOC, TFF2,
PAM, GAD2, RAF1, OR1Q1, POU1F1, RORC, RRP15, LOC100506188, PPP2R2C, ALDH1A3, FAM110A, SIDT1, SPDL1, GNAI1, EFCAB12, ABCG5, RALGPS2, ARL8A, CNGB1, HERC3, KCNN1, INCENP, ARHGEF10L, C2orf69, NIPBL,
APOM, SMIM2-AS1, ARHGEF37, IRX3, GRM6, C9orf153, GAA, SCML4, SLC6A18, FIGLA, WDFY2, EFHD2, SLC7A9, GNG4, LGI2, NEK10, TMEM41B, OSBPL7, PRR5, ANKRD2, MBD6, HOOK3, CABP1, TRPV1, RFWD3,
MS4A14, SANBR, PRKG2, VPS37C, TYRP1, SMARCD3, SRL, CHMP2B, MTARC1, TAFA2, PPIP5K2, COQ8A, C2, ACADSB, CEP85, RBM14-RBM4, NKAIN1, PHF10, TEX10, BLOC1S5-TXNDC5, RIMKLB, ZDHHC21, SLC8A3, KIAA0408, COX6B1,
LOC650157, GFI1B, BRD3, GAD1, TTC28, MAP10, CCL15, KLHL40, CACNG1, NOBOX, LINC00525, CGA, CDKN1C, LAMC2, JAK1, MYO18A, INO80E, EMILIN2, TSPAN11, SAP30BP, MTG2, SMG5, REM2, COG4, ZNF221,
STK36, GPD1L, FAM184A, OR2B3, ZNF582, CDC42BPA, GCA, EIF2B1, FLJ37035, NUP98, TCF15, C1orf54, CD274, TMEM232, CNIH1, MED4, KITLG, CHID1, ECHDC1, SLC16A4, LINC00507, ZSCAN32, CEP164, QTGAL, ZNF488,
NCMAP, TMLHE, VWDE, BRSK2, ATG10, RLBP1, TENT4A, SLC25A12, KBTBD2, RAVER2, TSC22D1, RTL4, LOC100630923, PHF3, ZNF12, PLPPR1, ACOT6, ENTPD4, TAC1, BDH1, HLCS, PRPSAP2, TGFBI, MLLT10, PKIB,
MELK, CAND1, MAP9, PDE6A, EMID1, NUDT1, NXF1, DHRS2, KRABD5, WDFY3, PLA1A, ARG1, GPR137C, MFSD2A, TTC23L, NIBAN2, MNDA, ATP10B, CBX1, KCNK2, SNX11, NFE2L1, MPHOSPH6, ZSCAN29, RFC3,
SLC39A13, TET3, VWA5A, STAMBPL1, TMEM184B, SLF2, BTBD7, CALY, UBE3B, SCIN, SDAD1, MUSTN1, TMEM219, NECTIN4, LOC100506159, GMPS, PTGES, NR1H4, AP2M1, EFCAB7, NOP16, PRKRIP1, SLCO2B1, PPP2CB, CSNK2A2,
PBX3, CSRP2, SH2D4B, ZBTB9, GAS2, CACNG4, MSH4, KIF23, ZNF454, ATXN3, MCHR1, CLBA1, EBAG9, ANKRD28, CLUHP3, OR4B1, CEP78, HULC, MAT1A, EPSTI1, SLC37A2, CLPB, RNF217-AS1, HINT1, ARVCF,
FANCI, FIRRM, GRHL1, FBXL20, ADIPOQ, SIRPD, TATDN2, JUP, BMP6, UBE2QL1, CIPC, KCNS3, ALDH6A1, LINC02145, SLC25A27, LINC00466, POLR2L, VPS33B, PPP1R9A, SUMO4, STON1, SCYL3, BCL6, ACACB, CCDC124,
RNF146, TAF1L, ANTXRL, ZNF786, FNDC8, SLC66A1, TRIM40, SAMM50, STEAP4, SLC25A36, NEK2, ZNF311, REPS2, RHBDD1, HFM1, NDUFA12, PSMD13, IL4R, NAA16, PDZRN3, GATAD1, MAP3K1, SUSD1, PLAGL1, MED23,
HGD, CCDC180, DIDO1, KNG1, EGF, ADAM29, RNF39, HK3, ALDH1L2, UBR5, HYLS1, ANKFY1, FDXR, USP43, VPS11, RP1L1, CPPED1, VPS4A, SEPTIN11, RBM28, MUC21, HDX, NSUN7, DKK2, FAM117B,
ANXA2, DHRS1, LOC286370, ZDHHC6, CXADR, RDX, BTBD2, GFRAL, TMEM184C, PTCHD3, PTPN1, KCNJ3, PEX14, GIN1, DSC3, DZANK1, SEC11A, ATF3, PLPP3, KCTD10, LOC100506860, MBD5, HLA-DMB, EFCAB6, IFT52,
AMBP, COPZ2, ASPN, SFSWAP, SCN7A, TNPO3, ATG2B, DEPDC1B, TRIM10, ORAI2, RIMS3, PPARGC1A, FABP12, PHF20L1, KBTBD8, NFX1, MYL7, ZNF682, LRP6, DDHD1, PAICS, ZFYVE1, SFMBT1, CARD11, IL17A,
LAMA4, QDPR, DNASE1, MDFIC, LOC145694, OR6C74, LIPF, APAF1, STOX1, APOLD1, CTSC, PGM2, RLF, CEP192, USH1C, ZNF829, TSPAN14, HOXD3, KLC2, GRIN2D, MFSD12, LARP7, ZNF462, MS4A5, RIPK3,
TYW5, PKP2, CDS1, TATDN1, APOL5, LGALS9, RSPH14, HEBP2, SLC22A8, TAF4, TLR6, UQCC2, SLC29A4, HADHA, TRIM6, TNS2, SLC25A24, MFAP5, ASIC1, GP5, SLC19A4P, CAV2, CENPU, HOXA11, VPS25,
GNA12, SPNS3, EMBP1, SART3, POU6F1, EIF2AK4, VBP1, TMEM255A, MYLK3, FAM241A, CLASP2, SLC22A11, IGFL2, ZMYND8, GRAMD2B, RIF1, SOD2, ZNF264, PRIMPOL, ZNF71, CD300LB, EXT2, ABLIM2, LOC389033, PDK3,
PROS1, KLRF2, DDX20, LOC441666, LCE2C, A1CF, DNAH7, DDB2, DNAH2, NDUFS5, TDP2, EIF3H, PCDHA1, GNG2, PM20D1, CTXN3, SLFNL1, CECR3, ME2, ECHDC3, CHKA, SSR3, CRYBG3, RPS6KC1, EXOC6B,
P4HA1, SLC4A10, LOC100133286, CDK2, ACTB, SLMAP, LINC02817, MEP1A, TSEN15, LAX1, DTD1, ZNF354B, MLXIPL, RALB, MED15, PEX1, MSH6, CISD2, MYH15, HAGH, ANKRD33B, FIGNL2, CHIA, RNF25, ABI1,
PCDHB13, INPP1, GDAP2, SNX31, MTMR14, SLC9B2, HGF, CDC42EP3, RDH10, EXOC2, MTNAP1, DIAPH2, SERGEF, ITGA8, RAB27A, RMST, QRFPR, VSTM2B, PLIN4, PGM5, MCM3, REC114, REL, AHCTF1, GNG7,
COX18, MS4A15, USP2, SLC40A1, TGFB1, MYO1B, GABRA2, LINC00593, NRDE2, DNAJB11, GABRE, ITGA6, LRRIQ3, PACSIN3, SPI1, TDRD6, EARS2, CCL28, PLOD2, YWHAE, DNAH10, PZP2P, ABCA6, SP7, CHRM3,
MICU1, ELOVL7, GAB3, ARF1, HELT, OVOS2P, CRYGA, WNK1, SH3PXD2B, CYP1B1-AS1, NFYC, OSCP1, GTF2H3, MUC6, TRAP1, ARHGAP23, SYBU, ARK2C, FRMD5, CPLX1, LOC285627, LOC100507205, ANKRD26P1, SUSD5, HMGN4,
UAP1L1, THEMIS, AIRE, OSER1, TTC41P, PCARE, MYO3A, DCAF8, LARGE2, IL38, HEATR3, LINC02389, MIR3667HG, SMARCB1, LOC283693, NOVA1, ORC5, ARL10, CYP2C19, PLIN1, UMODL1, TIMM17A, PSG11, TUBD1, DCTN2,
RECQL, GJB6, TBC1D5, IFT27, MED1, BORCS5, ERN1, IL36B, ZFP2, KLHL11, MRPS15, B3GNT2, KLF16, FGF1, CAV1, EMP1, MACROH2A2, PLCD4, DDX3X, ZNF415, SIGLEC7, TNFAIP6, MBL2, C2CD5, LAPTM4B,
TRIM35, SACK1E, PRTFDC1, USP37, AP1B1, TDH, CDC25A, CNOT9, ZBBX, MYH7B, DDRGK1, ZNF142, DEFB131A, PPP4R1, RNF139, NTPCR, BRD10, ADGRB1, LOC441204, AP3S2, KRT38, OR6T1, PFKFB2, ZMYND11, FBXW7,
C16orf96, METTL25, HSPA12A, TP53RK, MLLT3, ACP6, PLEKHB1, FBXO25, MYH8, FNTB, KIF3A, PRPF31, SCGB2B3P, MINAR1, ZNF815P, TTC32, ROCK2, SLC52A3, NBN, KLHL6, CIITA, POLR2J4, PRC1, LOC643339, TMEM61,
UPK1A, OR1D2, HCP5, SLC17A6, CAP1, MGAT3, LRRC1, LINC00547, ZNF385C, MYLK-AS1, GBP7, DNAJC15, SLC11A1, HSD17B12, HSPH1, PELI2, UBOX5, PPT1, HOXA4, MAP4, MAPKAPK2, NTNG2, MRPL52, CGRRF1, TBC1D4,
CORIN, PBK, PCAT4, ZFR2, LTA4H, LRP5L, DUSP10, UGP2, CDK12, MYOC, OPRK1, SPTLC2, SLC25A44, PSG4, ENPP2, BICD2, CXCR5, XCL1, TSG1, GDAP1, C5orf15, SETD2, WSB1, PTH, MAP3K20-AS1,
PDHX, EBF4, HNRNPA1L2, SLC25A37, DNASE1L3, CCAR1, VIL1, SLC27A2, SLCO1B7, CCNI, GRIK3, RBM48, HJURP, PUS10, VIP, GATD1, BLTP3A, LRIG3, ABHD10, TTC22, ABAT, ITGAV, SLC29A3, TTC6, SAAL1,
ATG14, SNRPA1, MAP3K20, IL33R, RND2, POLR1A, DNAJC13, IMPACT, IFT54, TRAF4, CWC15, ARHGEF18, SLC25A19, SERPINE2, SMYD1, PHLDB1, HELZ, LILRA1, VCL, AAK1, CCDC80, KRT73, BRCA2, KCNB1, TMEM128,
TRIM62, HAT1, APOBEC2, SLC25A26, HAUS1, CRABP1, HTR2C, SEPTIN7P9, IQGAP3, TGFBR2, XPO7, DYRK1B, LNX1, DMGDH, MEPE, CDK7, STRN4, S1PR2, RAB35, SRI, LOC400685, DEFB1, PRODH, LPA, OCA2,
CEMIP2, PARP4, NMB, NIT2, FAM180A, ERCC6L2-AS1, PER3, RGS22, MYH10, SCP2, SLC9B1, NFYA, MME, SPMIP7, HELB, APH1B, XXYLT1, LRRC66, TSPAN19, ZFR, FKBP4, ST6GAL2, DYDC2, ADAM10, DPF2,
EGFEM1P, ZSCAN31, PFKFB4, TNFRSF10B, TOMM70, BRCA1, PLCZ1, LOC100128276, LDB2, NEDD1, HAX1, PRNP, SACK1B, TBC1D3P5, MLPH, JCAD, TRIM25, ADAMTS12, HIBADH, SHROOM2, EAF2, TTC3, NPHS2, GALNTL5, RBM15,
SMC6, KANSL1L, DPYSL2, SLC45A2, CDKN2B, UPF2, NBR1, ASZ1, CDH2, GARIN5B, MAP1LC3B, CYTH1, SLC36A1, UBD, EOLA1, HSDL2, SOAT1, PLEKHH2, MKRN2, FAAH, PHYH, TYMS, PCDHGB4, ELF1, SLC25A13,
PCSK9, SYNJ1, MEAK7, PRR16, RAP1A, MCM6, GRXCR1, CFAP263, FLJ33581, ZYG11A, IQSEC2, C5, RERGL, MLF1, ADH1C, KRT35, ITPK1, EYA3, KIF2A, RNF24, KIF11, HAPLN1, LMBRD1, RHAG, AKAP8L,
ST6GALNAC1, GLT8D2, TNFRSF13B, LOC646813, TTLL10, SIGLEC5, TSPOAP1, SMAP1, CDH6, CRYM, TCP11L2, GCK, TMPRSS2, GZF1, PHLPP1, RGCC, LIMA1, CTAGE1, PCYOX1L, ART1, TNRC18, CECR2, CEP120, SCTR, HPS4,
MTHFSD, SYNRG, PROKR2, ZIM2, SLC35G1, TNFRSF1A, CNOT2, ARHGAP28, LPAR3, U2AF2, ZIK1, EHMT1, MAP3K19, YTHDC2, ZNF841, SLC22A10, CEP152, SLC15A2, LOC100533997, EXPH5, RASA1, MLYCD, KICS2, SGSH, SNED1,
SPAG1, NMNAT2, TBC1D21, TTLL7, HOXA11-AS, POLR2B, MXI1, LOC286359, SYCP3, OR10G9, WDR18, SLFN5, CMSS1, FOXL2, PLA2G5, PROSER2, PPP1R12A, LOC100505918, ELFN2, PARN, PLXNB1, EFCAB13, TRIM41, SLC26A11, LOC256374,
OBSCN, NOD1, MYCL, SETDB2, RIOK1, SH3BP1, HERC5, TMEM105, IPPK, CHRNA10, SOCS6, CXCL8, HYDIN, DAP, MAPK8IP3, KAZN, GCM1, NBR2, CEP104, MON1B, CIZ1, ZNF550, KTN1, ATPAF1, LRRC3C,
CELF6, RCBTB1, SQOR, KRTAP22-1, LRP4, PCNX2, COL5A2, PMS1, ATP2A3, LCTL, DPY19L2P1, TCHP, NOD2, FAM133B, CD55, MMP15, SLC30A1, EZH2, ANGPTL1, GBP1, SAFB2, NRIP2, SEC22A, SNF8, DMAP1,
C6orf118, POU2F1, TMEM44, EFNB2, GLB1, PDE8B, LOC254896, NGEF, LOC100506869, SMCHD1, ADGRF2P, HS6ST2, GPR55, ACSM5, CDAN1, MARK4, P2RY12, CLEC2A, SNPH, CENPP, GCNT2, E2F7, HMGXB4, CYYR1, SCNN1A,
EXOSC7, SLC9A1, FGFBP1, CSNK1E, YKT6, TRAK2, ARFRP1, CATSPERT, ATE1, GPR87, MORC1, ARHGEF26, CCDC8, GIPC1, TRERF1, ZNF236, CBS, HLTF, COL15A1, TMEM167A, CDX1, CYP4F2, FBXO10, ZNF37BP, RUNX3,
KERA, CAPG, FSD2, HAGLR, SCMH1, IRAG1-AS1, ABCD2, LOC100506124, LONP2, SERPINI2, PTPN6, OIT3, GYG1, TMEM138, PDCD6, RPLP2, CYB561A3, TRAPPC13, TMEM72-AS1, BASP1, FAM162B, XRCC2, STARD4, LOC284632, RGS21,
ZSCAN30, IARS1, MIGA1, VSTM5, DEDD, INSL3, NCOA1, COPS7B, NEK11, TULP4, PLK4, ZNF460, MMP9, C2CD2, COBLL1, CCDC85C, DARS1, CYP27C1, SCYL2, ENPEP, PSMD1, ZNF304, ARL1, MS4A7, LOC100287477,
AQP7, POU5F1, ADNP, COQ6, DMXL2, FBN1, GTF3C5, SLCO1C1, RPL27A, RHBDF2, NCKAP1L, ARRB1, FOXN4, MYH4, DPYS, TMEM40, METTL24, PLEKHM3, KCNJ5, MCM9, LOC100131635, ZNF778, ZNF165, AMTN

Link: http://jjwanglab.org/gwasdb/gwasdb2/gwasdb2/go_trait/DOID:150
